Organism: Homo sapiens
Source: Harmonizome dataset Pathway Commons Protein-Protein Interactions
Set type: interacting protein
Association: protein-protein associations from low-throughput or high-throughput protein-protein interaction data
Measurement: association by data aggregation

Genes (41):
ALG13, AMOT, BMI1, CCDC138, CEP72, CEP85, CNTROB, EIF4ENIF1, FUBP3, GLMN, HDAC6, HELZ, IGF2BP2, KIAA0753, KIF7, KIFBP, KIRREL1, LATS2, MIA3, NDST1, NYNRIN, OFD1, PATJ, PCM1, PIBF1,
PKP4, PTPN14, PUM1, SAV1, SEC16A, SNTB1, SNTB2, STK3, STK4, TNRC6A, TNRC6B, TOB1, TUBGCP2, UBE3C, UNK, UTRN

Set: CPEB4
cytoplasmic polyadenylation element binding protein 4.  (NCBI Entrez Gene Database, 80315)
Link: http://www.ncbi.nlm.nih.gov/gene/80315
